THCYTX
Homo sapiens, LncTarD

Negatively regulated targets (2):
- miR-513b-5p: Pancreatic cancer, sponge, cell proliferation(+);apoptosis process(-);cell cycle(-);cell invasion(+);cell migration(+); PMID 33736615
- miR-590-5p: Colorectal cancer, cell migration(+);cell invasion(+);cell proliferation(+); PMID 33389283
